Term: thalassemia
Species: Homo sapiens
Database: DISEASES (Jensen lab), knowledge channel; confidence from 1 to 5
Description: A microcytic anemia characterized by decreased synthesis of one or more hemoglobin polypeptide chains.
Identifier: DOID:10241
Synonyms: sickle-cell thalassemia with crisis; sickle-cell thalassemia without crisis; thalassemia Hb-S disease with crisis; thalassemia Hb-S disease without crisis; thalassemias
Parent terms: is a microcytic anemia; is a hemoglobinopathy; is a genetic disease
Child terms with annotated genes: alpha thalassemia (4); beta thalassemia (2)

Genes annotated directly: confidence 5, MedlinePlus (4):
- ATRX (ATRX chromatin remodeler)
- HBA1 (hemoglobin subunit alpha 1)
- HBA2 (hemoglobin subunit alpha 2)
- HBB (hemoglobin subunit beta)

Further genes annotated to more specific terms (2):
- GATA1 (GATA binding protein 1)
- LBR (lamin B receptor)
